Transcription factor: TCF7L2 (transcription factor 7 like 2)
Species: Homo sapiens
Database: ChEA3 tissue library, muscle
Content: genes co-expressed with the factor in samples of this tissue

Co-expressed genes (300):
TRERF1, PLAGL1, THBS3, EEIG1, WIPF1, NHSL1, SKI, WASF2, SGCE, ZBED3, RNF24, SRGAP2, IL17RD, TCF7L1, TTC28, WIPF2, SPPL3, OGN, FBXO17, ZNF521, BCORL1, KLF3, GLIS2, GLI3, TRIQK,
CRTC3, PHF21A, FNDC1, HGSNAT, SLIT3, EPB41L2, ZMIZ1, ASPN, NID1, ARHGEF10, RUNX1T1, MAPK7, PRCP, SH3PXD2A, FBLN5, MARCKS, SEC63, PALM, SPRED2, CREB3L2, EHBP1, GLI2, KLF4, ATF7, ANKRD11,
MXRA5, PIANP, FMOD, AC240274.1, NBPF1, MATN2, PCGF2, ZC2HC1A, MAPK8IP1, YLPM1, CSNK2A2, NDN, EPB41L1, SAMD4B, JAZF1, LAPTM4A, SESTD1, BOC, FIBIN, AEBP1, SSC5D, PUM2, STAC, CLIP3, MADCAM1,
MAGEL2, FGD1, KAZN, ZFTA, SLC35E2B, UBE2E2, ATN1, MSL1, ZFP36L2, MNT, PRRC2C, FGFR1, ZNF618, PABPC1, TLK1, HDAC7, BCL9L, CTNND1, COL8A2, CHST14, EFS, LDOC1, MFAP4, KCNK15, VWA5A,
ASAP1, UBAP2L, ZNF334, RGL1, ARHGEF5, TRIM44, RPL28, OLFML1, PEG10, PDCD4, MTCL2, PITPNB, CRACD, PGRMC2, PCOLCE, EML4, STARD5, PHF13, ADAMTS10, SHROOM3, ZC3H13, SEMA6A, FAM171A2, CTTNBP2NL, SOSTDC1,
COL6A6, FBXL7, PLP1, NRK, COL16A1, SLC6A9, RTL8B, NOL4L, TBC1D20, PTGIS, MUC1, IGF1, SNX33, MYADM, MEX3B, DVL3, SETD5, CAPN6, HIVEP1, MARVELD1, TCF3, PRKACB, NCOA6, RNF26, USP42,
DAAM1, RASSF2, MXRA5Y, FGFRL1, RTL8A, DCAF7, NBPF11, NSD3, NLGN3, EPB41L3, TMTC2, TULP3, CTIF, HIF3A, DCAF12L2, SLC1A5, ETV6, NLGN2, KIAA0753, IFITM3, PRRG3, SH3PXD2B, CMIP, SIX5, WASF1,
TCF12, ATF5, OR2A7, ITM2B, TSHZ3, LRCH1, PLEKHG2, SPMIP4, SH3BP5, PROSER1, PRPF38B, PIP5K1C, RTN3, ZFP36L1, POGLUT3, TSPAN11, ARHGAP20, SERINC5, NUMBL, RDH10, KCTD12, OSR1, PTCH1, SCAMP2, BMP4,
RBPMS, TPP1, CHODL, GLT8D2, SEPTIN8, SYNGAP1, PRR32, SH3BGRL, ADGRL1, UBE2V1, SIN3A, UBTD2, GNA12, ARL15, AKNA, NUP214, S1PR2, TCAF1, ANKRD50, TMEM198B, ARMCX4, IFT122, MTMR11, PRKD2, RAB3IL1,
CREB3L1, GNAQ, NLRP1, PLAC9, CAMK1D, PLPP5, FOXP1, TIMP2, MBTPS1, NAV2, INS-IGF2, DDAH2, EHD2, RAB11FIP1, C5, FCGRT, RP11-196G11.1, CARHSP1, CSRNP3, MPZL1, GPR137B, CELF2, LPIN2, CERCAM, RPL13A,
SCAF4, PRND, ZNF827, RP11-481H12.1, HNRNPUL1, GXYLT2, GAS7, CTBP2, ADGRA2, RTL5, EP400, TRANK1, PCDHGC3, GORASP2, ZDHHC9, CCNK, PIK3R2, ANKRD13C-DT, KDSR, ITM2A, DOCK1, TCEAL7, STXBP1, BET1L, KCTD15,
XPNPEP2, NYNRIN, ATXN2L, MID1, CLSTN1, ZNF488, PAPOLA, NFE2L2, GNB3, SEMA3B, TMEM248, AP3S1, TSHZ2, NNAT, PNN, IFITM2, AKAP12, RBMS2, GPR37, RIN3, UNC119B, AP3M1, RTN4RL2, RARA, ARHGEF34P
